Organism: Canis lupus familiaris
Source: Gene Ontology annotations
Aspect: biological process
Evidence codes: IBA biological aspect of ancestor; IEA electronic annotation

Genes annotated directly (1):
- SEZ6 (seizure related 6 homolog): involved in, IBA; IEA

Genes annotated directly: involved in, IEA (6):
CAMK1D, CAMSAP2, CDKL5, CSMD3, DGKG, RAB17

Further genes annotated to more specific terms (31):
- ADGRB3 (adhesion G protein-coupled receptor B3)
- ALK (ALK receptor tyrosine kinase)
- ANKRD27 (ankyrin repeat domain 27)
- BCL11A (BCL11 transcription factor A)
- BMP7 (bone morphogenetic protein 7)
- CAPRIN1 (cell cycle associated protein 1)
- CAPRIN2 (caprin family member 2)
- CDKL3 (cyclin dependent kinase like 3)
- COBL (cordon-bleu WH2 repeat protein)
- CUL7 (cullin 7)
- CUX2 (cut like homeobox 2)
- DAB2IP (DAB2 interacting protein)
- DBNL (drebrin like)
- DPYSL5 (dihydropyrimidinase like 5)
- EFHC2 (EF-hand domain containing 2)
- FBXW8 (F-box and WD repeat domain containing 8)
- HECW1 (HECT, C2 and WW domain containing E3 ubiquitin protein ligase 1)
- HECW2 (HECT, C2 and WW domain containing E3 ubiquitin protein ligase 2)
- KCTD12 (potassium channel tetramerization domain containing 12)
- KIAA0319 (KIAA0319)
- KNDC1 (kinase non-catalytic C-lobe domain containing 1)
- LZTS1 (leucine zipper tumor suppressor 1)
- NEDD4 (NEDD4 E3 ubiquitin protein ligase)
- NEDD4L (NEDD4 like E3 ubiquitin protein ligase)
- OBSL1 (obscurin like cytoskeletal adaptor 1)
- PACSIN1 (protein kinase C and casein kinase substrate in neurons 1)
- RAP2A (RAP2A, member of RAS oncogene family)
- RAPGEF2 (Rap guanine nucleotide exchange factor 2)
- SARM1 (sterile alpha and TIR motif containing 1)
- SS18L1 (SS18L1 subunit of BAF chromatin remodeling complex)
- ZNF296 (zinc finger protein 296)

GO term: regulation of dendrite development
Any process that modulates the frequency, rate or extent of dendrite development.
Identifier: GO:0050773
Parent terms: is a regulation of neuron projection development; is a regulation of developmental process
Regulates: regulates dendrite development
Child terms with annotated genes: regulation of dendrite morphogenesis (23); positive regulation of dendrite development (5); negative regulation of dendrite development (3)
